Set: PMC2224586__F3
Species: Homo sapiens
Database: Harmonizome dataset PFOCR Pathway Figure Associations 2023
Description: HCMV regulates the expression of multiple components of the NFKB signaling pathway (see Table and Table S1 in the supplemental material for abbreviations) (Pathway Figure Optical Character Recognition, )
Study: PMC2224586
Link: https://pfocr.wikipathways.org/figures/PMC2224586__F3.html
Set type: pathway

Genes (15):
BMP4, REL, TAB1, LTA, RELA, RELB, TRAF6, BMP2, LCK, CD40, EGF, TNF, NGF, BCL10, TIRAP
